# REACTOME_REGULATION_OF_FXIIA_AND_PLASMA_KALLIKREIN_ACTIVITY

Organism: Homo sapiens
Source: MSigDB 2026.2.Hs, Reactome pathways

Regulation of FXIIa and plasma kallikrein activity

Members (9):
- A2M (alpha-2-macroglobulin)
- C1QBP (complement C1q binding protein)
- F12 (coagulation factor XII)
- HRG (histidine rich glycoprotein)
- KLKB1 (kallikrein B1)
- KNG1 (kininogen 1)
- KRT1 (keratin 1)
- PLAUR (plasminogen activator, urokinase receptor)
- SERPING1 (serpin family G member 1)

Exact source: R-HSA-9855719
